thyroid-stimulating hormone-secreting cell differentiation
Mus musculus, Gene Ontology annotations

The process in which a relatively unspecialized cell acquires specialized structural and/or functional features of a thyroid-stimulating hormone-secreting cell. A thyroid-stimulating hormone-secreting cell is a basophil cell of the anterior pituitary that produces thyroid-stimulating hormone, thyrotrophin.

Identifier: GO:0060129
Synonyms: beta-basophil differentiation; thyroid stimulating hormone secreting cell differentiation; thyrotrope differentiation; thyrotroph differentiation; TSH-secreting cell differentiation
Parent terms: is a glandular epithelial cell differentiation; is a forebrain neuron differentiation; is a neuroendocrine cell differentiation; part of adenohypophysis development
Aspect: biological process
Evidence codes: IDA direct assay; IMP mutant phenotype

Genes annotated directly (4):
- Bmp2 (bone morphogenetic protein 2): acts upstream of or within, IDA PMID:9463347
- Wnt4 (WNT family member 4): acts upstream of or within, IMP (occurs in adenohypophysis; results in acquisition of features of thyrotroph) PMID:18351662
- Fgf8 (fibroblast growth factor 8): acts upstream of or within, IDA (occurs in remnant of Rathke's pouch) PMID:9463347
- Fgf2 (fibroblast growth factor 2): acts upstream of or within, IDA (occurs in remnant of Rathke's pouch) PMID:9463347
